Organism: Homo sapiens
Source: miRecords validated targets

Validated targets (6):
- ABCB1 (ATP binding cassette subfamily B member 1): PMID 20485139
- CDKN1B (cyclin dependent kinase inhibitor 1B): PMID 20485139
- CCND1 (cyclin D1): PMID 20485139
- BCL2 (BCL2 apoptosis regulator): PMID 20485139
- HGS (hepatocyte growth factor-regulated tyrosine kinase substrate): PMID 18977327
- BAX (BCL2 associated X, apoptosis regulator): PMID 20485139

microRNA: hsa-miR-296-5p
